Postural hypotension with compensatory tachycardia
Homo sapiens, Human Phenotype Ontology gene annotations

Identifier: HP:0005307
Parent terms: is a Orthostatic hypotension

Genes with this phenotype in their diseases (2):
- NTRK1 (neurotrophic receptor tyrosine kinase 1): hereditary sensory and autonomic neuropathy type 4 (OMIM:256800)
- SIM1 (SIM bHLH transcription factor 1): Obesity due to SIM1 deficiency (ORPHA:369873, very frequent)
